Structure: T5 vertebral cartilage condensation
Species: Mus musculus
Database: Alliance of Genome Resources curated wild-type expression
Identifier: EMAPA:19362
Parent terms: is a thoracic vertebral cartilage condensation
Aspect: anatomical structure

Genes expressed here (13):
- Hoxa3 (homeobox A3): (TS20, RNA in situ) PMID:2904354
- Hoxa5 (homeobox A5): (TS19, RNA in situ) PMID:8625838; (TS20, RNA in situ) PMID:1976088; 1 more
- Hoxa7 (homeobox A7): (TS19, RNA in situ) PMID:8625838
- Hoxb3 (homeobox B3): (TS19, RNA in situ) PMID:8625838
- Hoxb4 (homeobox B4): (TS19, RNA in situ) PMID:8625838
- Hoxb5 (homeobox B5): (TS19, RNA in situ) PMID:8625838
- Hoxb6 (homeobox B6): (TS19, RNA in situ) PMID:8104549; (TS19, RNA in situ) PMID:8625838
- Hoxb8 (homeobox B8): (TS19, RNA in situ) PMID:8625838
- Hoxc5 (homeobox C5): (TS19, RNA in situ) PMID:8625838; (TS20, RNA in situ) PMID:1976088
- Hoxc6 (homeobox C6): (TS20, RNA in situ) PMID:9242489; (TS19, RNA in situ) PMID:8625838
- Hoxc8 (homeobox C8): (TS21, RNA in situ) PMID:1723949; (TS19, RNA in situ) PMID:8625838
- Hoxd4 (homeobox D4): (TS19, RNA in situ) PMID:8625838
- Pax1 (paired box 1): (TS20, RNA in situ) PMID:8625838
